Organism: Homo sapiens
Source: Human Reference Atlas ASCT+B tables
Organ: allen brain
References: Siletti, Kimberly et al. 2022. "Transcriptomic diversity of cell types across the adult human brain." bioRxiv. https://doi.org/10.1101/2022.10.12.511898; https://doi.org/10.1101/2022.10.12.511898

Gene markers (3):
- CX3CR1 (C-X3-C motif chemokine receptor 1)
- LINC02712 (long independently transcribed non-coding RNA 2712)
- OLR1 (oxidized low density lipoprotein receptor 1)

Cell type: Mgl_7, allen brain
Located in: brain
